Set: NCOR2
Species: Homo sapiens
Database: Harmonizome dataset NURSA Protein-Protein Interactions
Description: nuclear receptor corepressor 2. This gene encodes a nuclear receptor co-repressor that mediates transcriptional silencing of certain target genes. The encoded protein is a member of a family of thyroid hormone- and retinoic acid receptor-associated co-repressors. This protein acts as part of a multisubunit complex which includes histone deacetylases to modify chromatin structure that prevents basal transcriptional activity of target genes. Aberrant expression of this gene is associated with certain cancers. Alternate splicing results in multiple transcript variants encoding different isoforms.[provided by RefSeq, Apr 2011] (NCBI Entrez Gene Database, 9612)
Link: http://www.ncbi.nlm.nih.gov/gene/9612
Set type: interacting protein
Association: protein-protein associations by co-occurrence of proteins in complexes recovered using IP-MS
Measurement: protein complex by immuno-precipitation followed by mass spectrometry

Genes (4):
TBL1Y, GPS2, NCOR1, TBL1XR1
